Pathway: Torsemide Action Pathway
Species: Rattus norvegicus
Database: PathWhiz, Enrichment Map gene sets
Identifier: PW000338
Note: members projected from human orthologs

Genes (29):
Atp1a1, Atp1a2, Atp1a3, Atp1a4, Atp1b1, Atp1b2, Atp1b3, Clcnkb, Fxyd2, Nr3c2, Scnn1a, Scnn1b, Scnn1g, Slc12a1, Slc12a3, Slc12a6, Slc14a2, Slc1a1, Slc22a2, Slc22a6, Slc38a4, Slc3a1, Slc3a2, Slc6a20a, Slc7a5,
Slc7a6, Slc7a7, Slc7a8, Slc7a9
